GO0070491 repressing transcription factor binding
Rattus norvegicus, miEAA, miRWalk GO mature

microRNAs (2):
rno-miR-18a-5p, rno-let-7a-5p
